Organism: Sus scrofa
Source: Gene Ontology annotations
Aspect: molecular function
Evidence codes: IEA electronic annotation

Genes annotated directly (3):
- ROBO1 (roundabout guidance receptor 1): enables, IEA
- STK11 (serine/threonine kinase 11): enables, IEA
- ZXDC (ZXD family zinc finger C): enables, IEA

Further genes annotated to more specific terms (7):
- AATF (apoptosis antagonizing transcription factor)
- DAPK3 (death associated protein kinase 3)
- PAWR (pro-apoptotic WT1 regulator)
- JDP2 (Jun dimerization protein 2)
- ATF4 (activating transcription factor 4)
- ATF2 (activating transcription factor 2)
- NRL (neural retina leucine zipper)

GO term: LRR domain binding
Binding to a LRR domain (leucine rich repeats) of a protein.
Identifier: GO:0030275
Parent terms: is a protein domain specific binding
Child terms with annotated genes: leucine zipper domain binding (7)
